transcription factor TFIIA complex
Rattus norvegicus, Gene Ontology annotations

A component of the transcription machinery of RNA Polymerase II. In humans, TFIIA is a heterotrimer composed of an alpha (P35), beta (P19) and gamma subunits (P12).

Identifier: GO:0005672
Parent terms: is a RNA polymerase II transcription regulator complex; part of RNA polymerase II, holoenzyme
Aspect: cellular component
Evidence codes: IBA biological aspect of ancestor; IEA electronic annotation; ISO sequence orthology

Genes annotated directly (6):
- ENSRNOG00000064241: part of, IEA; IBA
- Gtf2a1 (general transcription factor 2A subunit 1): part of, IEA; IBA; ISO
- Gtf2a1l (general transcription factor 2A subunit 1 like): part of, IEA; IBA; ISO
- Gtf2a2 (general transcription factor 2A subunit 2): part of, IEA; IBA; ISO
- Tbp (TATA box binding protein): part of, ISO
- Tbpl1 (TATA-box binding protein like 1): part of, ISO
